Organism: Homo sapiens
Source: Enrichr library Rare Diseases GeneRIF ARCHS4 Predictions
Set type: genes associated with a disease
Resource: https://www.ncbi.nlm.nih.gov/gene/about-generif

Genes (200):
PRPF19, IGF2BP3, ACTN4, BLTP2, XPO1, NCAPD2, WDHD1, CKAP5, NACC1, CCT7, KIF2C, TASOR2, TTK, CCT6A, MYBBP1A, CKAP2L, JPT2, NDC1, ANLN, ANAPC1, KIF20B, PRRC2A, KIF4A, CDCA2, ILF3,
KHSRP, DDX21, CDC6, VCP, SLC7A1, VARS1, PSMD3, KIF15, NEMP1, NSD2, ICMT, NAA50, PRPF8, BUB1B, EIF3A, CENPF, PSMD2, HDGF, HASPIN, SMC4, MTHFD1, TARS1, HNRNPAB, CDC20, SYNCRIP,
SMC1A, WDR5, PARP1, KIF11, TOPBP1, PRKDC, PKM, FANCI, MYBL2, TICRR, HNRNPF, SERBP1, TMPO, TFDP1, HNRNPU, RFWD3, CAPRIN1, IARS1, NCAPD3, ARHGAP11A, CLIC4, NUSAP1, EIF3B, KIFC1, BAZ1B,
RCC1, CDCA8, IPO7, ETF1, SRPK1, FOXM1, GCN1, ABCE1, TOP2A, TRRAP, SLC1A5, TPX2, XRCC5, CEP55, CIP2A, HNRNPUL1, KIF14, NONO, POLA1, TUBB, PTBP1, SACK1D, HEATR1, TRIM28, LMNB2,
ESPL1, NUP205, CCT3, GANAB, TRIP13, CCNF, BUB1, CCNB1, CCNA2, SPAG5, SNRNP200, SMPD4, PPM1G, HCFC1, CTNNAL1, CAD, KIF23, TSR1, RAD21, KPNB1, CLTC, WWC2, XPOT, NUP153, RAD23B,
SF3B3, PAICS, PRC1, SSRP1, NCAPH, RACGAP1, MCM4, IQGAP3, CHD4, TCF19, VCL, PTPN11, ATAD2, SHCBP1, MCM3, IPO5, CNOT1, MCM7, PBK, HDLBP, HMMR, AHCY, PLK1, MCM2, E2F1,
CTNNA1, SRSF1, DEPDC1, LRPPRC, SMARCC1, CDCA5, SKA3, HNRNPA3, RRM2, HUWE1, HSPD1, NUP188, MELK, EXO1, CDC25A, DEK, FEN1, DIAPH3, NUCKS1, CANX, RCC2, SMC2, ASPM, RANGAP1, CCT5,
HJURP, SUPT16H, RRM1, HSPA9, DHX9, ACLY, LRRC59, LMNB1, CIT, LARP1, NCAPG, STIP1, NOLC1, HNRNPA2B1, KIF20A, ECT2, PLK4, CSE1L, HNRNPL, EIF4G1, INCENP, HSP90AB1, G3BP1, NCAPG2, CTPS1

Gene set: Renal pelvis and ureter transitional cell cancer
